MP_DECREASED_PEROXIDASE_ACTIVITY
Mus musculus, MSigDB 2026.2.Mm, Mammalian Phenotype Ontology

reduced ability to catalyze the reaction: donor + hydrogen peroxide = oxidized donor + 2 H2O

Exact source: MP:0012580

Members (6):
- Gpx1 (glutathione peroxidase 1)
- Mir144 (microRNA 144)
- Lrp2 (low density lipoprotein receptor-related protein 2)
- Mir451a (microRNA 451a)
- Nfe2l2 (nuclear factor, erythroid derived 2, like 2)
- Gpx3 (glutathione peroxidase 3)
